Cell type: Ciliated epithelial cell, Esophagus
Species: Homo sapiens
Database: CellMarker 2.0
Cell Ontology: CL:0000067
Papers: Tracing the temporal-spatial transcriptome landscapes of the human fetal digestive tract using single-cell RNA-sequencing. Nature cell biology 2018 (PMID 29802404)
Tissue: Esophagus
Condition: normal

Marker genes (453):
- ENPP5: single-cell sequencing (PMID 29802404)
- NRP2: single-cell sequencing (PMID 29802404)
- WARS1: reported as WARS; single-cell sequencing (PMID 29802404)
- ADGB: single-cell sequencing (PMID 29802404)
- RIBC2: single-cell sequencing (PMID 29802404)
- ZBED5-AS1: single-cell sequencing (PMID 29802404)
- IFT46: single-cell sequencing (PMID 29802404)
- LOC388780: single-cell sequencing (PMID 29802404)
- AGBL2: single-cell sequencing (PMID 29802404)
- BCAS3: single-cell sequencing (PMID 29802404)
- BBS1: single-cell sequencing (PMID 29802404)
- SPEF1: single-cell sequencing (PMID 29802404)
- FBXO36: single-cell sequencing (PMID 29802404)
- ATP6V0A4: single-cell sequencing (PMID 29802404)
- RAET1E (retinoic acid early transcript 1E): single-cell sequencing (PMID 29802404)
- ARMC3: single-cell sequencing (PMID 29802404)
- UBXN10: single-cell sequencing (PMID 29802404)
- ERICH2: single-cell sequencing (PMID 29802404)
- CFAP43: single-cell sequencing (PMID 29802404)
- SAXO6 (stabilizer of axonemal microtubules 6): single-cell sequencing (PMID 29802404)
- FBXO15: single-cell sequencing (PMID 29802404)
- NELL2: single-cell sequencing (PMID 29802404)
- BBS5: single-cell sequencing (PMID 29802404)
- GAS2L2: single-cell sequencing (PMID 29802404)
- PPP1R36: single-cell sequencing (PMID 29802404)
- CPEB1 (cytoplasmic polyadenylation element binding protein 1): single-cell sequencing (PMID 29802404)
- IFT56: single-cell sequencing (PMID 29802404)
- FYB2: reported as C1orf168; single-cell sequencing (PMID 29802404)
- TEKT2: single-cell sequencing (PMID 29802404)
- HOATZ: reported as C11orf88; single-cell sequencing (PMID 29802404)
- C20orf96: single-cell sequencing (PMID 29802404)
- DNAI4: reported as WDR78; single-cell sequencing (PMID 29802404)
- CFAP210: reported as CCDC173; single-cell sequencing (PMID 29802404)
- IKZF4: single-cell sequencing (PMID 29802404)
- SLC27A2: single-cell sequencing (PMID 29802404)
- SNX13: single-cell sequencing (PMID 29802404)
- ABCA13: single-cell sequencing (PMID 29802404)
- ARHGEF38: single-cell sequencing (PMID 29802404)
- SPMIP6: single-cell sequencing (PMID 29802404)
- RBM38: single-cell sequencing (PMID 29802404)
- CFAP126: single-cell sequencing (PMID 29802404)
- SHANK2: single-cell sequencing (PMID 29802404)
- RRAD: single-cell sequencing (PMID 29802404)
- OSGEP: single-cell sequencing (PMID 29802404)
- CFAP96: single-cell sequencing (PMID 29802404)
- DHRS9: single-cell sequencing (PMID 29802404)
- APBB2: single-cell sequencing (PMID 29802404)
- DPY19L1: single-cell sequencing (PMID 29802404)
- WDR19: single-cell sequencing (PMID 29802404)
- HHLA2: single-cell sequencing (PMID 29802404)
- SLC6A9: single-cell sequencing (PMID 29802404)
- PECR: single-cell sequencing (PMID 29802404)
- FAM174A: single-cell sequencing (PMID 29802404)
- KLHDC9: single-cell sequencing (PMID 29802404)
- WNT16: single-cell sequencing (PMID 29802404)
- HYDIN: single-cell sequencing (PMID 29802404)
- SPEF2: single-cell sequencing (PMID 29802404)
- ENDOG: single-cell sequencing (PMID 29802404)
- USP51: single-cell sequencing (PMID 29802404)
- TBC1D31: single-cell sequencing (PMID 29802404)
- VWA3B: single-cell sequencing (PMID 29802404)
- DNAH12: single-cell sequencing (PMID 29802404)
- CFAP276: reported as C1orf194; single-cell sequencing (PMID 29802404)
- TEKT4: single-cell sequencing (PMID 29802404)
- CFAP144: single-cell sequencing (PMID 29802404)
- KIF3A: single-cell sequencing (PMID 29802404)
- KIAA2012: single-cell sequencing (PMID 29802404)
- DALRD3: single-cell sequencing (PMID 29802404)
- SPAG1: single-cell sequencing (PMID 29802404)
- DPY19L2P2: single-cell sequencing (PMID 29802404)
- CEP162: single-cell sequencing (PMID 29802404)
- LZTFL1 (leucine zipper transcription factor like 1): single-cell sequencing (PMID 29802404)
- TMC5: single-cell sequencing (PMID 29802404)
- SMPD3: single-cell sequencing (PMID 29802404)
- IFT80: single-cell sequencing (PMID 29802404)
- PIH1D2: single-cell sequencing (PMID 29802404)
- AARS2: single-cell sequencing (PMID 29802404)
- C7orf57: single-cell sequencing (PMID 29802404)
- TTC21A: single-cell sequencing (PMID 29802404)
- CFAP52 (cilia and flagella associated protein 52): single-cell sequencing (PMID 29802404)
- NPIPA1: single-cell sequencing (PMID 29802404)
- SCGB2A1: single-cell sequencing (PMID 29802404)
- MACF1: reported as KIAA0754; single-cell sequencing (PMID 29802404)
- CFAP57: single-cell sequencing (PMID 29802404)
- ECT2L: single-cell sequencing (PMID 29802404)
- WDR90: single-cell sequencing (PMID 29802404)
- TP73: single-cell sequencing (PMID 29802404)
- DRC10: single-cell sequencing (PMID 29802404)
- DMPK: single-cell sequencing (PMID 29802404)
- NEK10 (NIMA related kinase 10): single-cell sequencing (PMID 29802404)
- MOB1B: single-cell sequencing (PMID 29802404)
- BTC (betacellulin): single-cell sequencing (PMID 29802404)
- ARL13B: single-cell sequencing (PMID 29802404)
- KCNRG: single-cell sequencing (PMID 29802404)
- KNDC1: single-cell sequencing (PMID 29802404)
- TSPAN19 (tetraspanin 19): single-cell sequencing (PMID 29802404)
- TRMT1: single-cell sequencing (PMID 29802404)
- CXXC4: single-cell sequencing (PMID 29802404)
- DNAAF19: single-cell sequencing (PMID 29802404)
- SAXO2: single-cell sequencing (PMID 29802404)
- CFAP92: reported as KIAA1257; single-cell sequencing (PMID 29802404)
- PHTF1: single-cell sequencing (PMID 29802404)
- B9D1 (B9 domain containing 1): single-cell sequencing (PMID 29802404)
- SPATA17: single-cell sequencing (PMID 29802404)
- DYNLT5: reported as TCTEX1D1; single-cell sequencing (PMID 29802404)
- LRRC27: single-cell sequencing (PMID 29802404)
- LTBP1: single-cell sequencing (PMID 29802404)
- NHLRC4: single-cell sequencing (PMID 29802404)
- STX2: single-cell sequencing (PMID 29802404)
- SLC13A3: single-cell sequencing (PMID 29802404)
- SIAH3: single-cell sequencing (PMID 29802404)
- ODAD4: reported as TTC25; single-cell sequencing (PMID 29802404)
- KLF3-AS1: single-cell sequencing (PMID 29802404)
- MRLN: single-cell sequencing (PMID 29802404)
- INPP5B: single-cell sequencing (PMID 29802404)
- EFHC1: single-cell sequencing (PMID 29802404)
- FLJ32255: single-cell sequencing (PMID 29802404)
- MAP9: single-cell sequencing (PMID 29802404)
- CACNG6: single-cell sequencing (PMID 29802404)
- P4HTM: single-cell sequencing (PMID 29802404)
- KIF17: single-cell sequencing (PMID 29802404)
- GPRASP3: single-cell sequencing (PMID 29802404)
- GYG2P1: single-cell sequencing (PMID 29802404)
- CPLANE1: reported as C5orf42; single-cell sequencing (PMID 29802404)
- DRC11: single-cell sequencing (PMID 29802404)
- NPHP1: single-cell sequencing (PMID 29802404)
- GJA4: single-cell sequencing (PMID 29802404)
- TTLL6: single-cell sequencing (PMID 29802404)
- TEKT3 (tektin 3): single-cell sequencing (PMID 29802404)
- MORN3: single-cell sequencing (PMID 29802404)
- DNAAF1: single-cell sequencing (PMID 29802404)
- RARB: single-cell sequencing (PMID 29802404)
- LRRC23: single-cell sequencing (PMID 29802404)
- DPCD: single-cell sequencing (PMID 29802404)
- KIF6: single-cell sequencing (PMID 29802404)
- PSENEN: single-cell sequencing (PMID 29802404)
- MDH1B: single-cell sequencing (PMID 29802404)
- CAPSL: single-cell sequencing (PMID 29802404)
- SPATA4: single-cell sequencing (PMID 29802404)
- DNAI3: reported as WDR63; single-cell sequencing (PMID 29802404)
- CEP97: single-cell sequencing (PMID 29802404)
- LDLRAD1: single-cell sequencing (PMID 29802404)
- IL5RA: single-cell sequencing (PMID 29802404)
- WDR54: single-cell sequencing (PMID 29802404)
- ZBBX: single-cell sequencing (PMID 29802404)
- C2CD2L: single-cell sequencing (PMID 29802404)
- CCDC78: single-cell sequencing (PMID 29802404)
- PLCB2: single-cell sequencing (PMID 29802404)
- CLDN16: single-cell sequencing (PMID 29802404)
- DNAI2: single-cell sequencing (PMID 29802404)
- CES1: single-cell sequencing (PMID 29802404)
- SLC41A1: single-cell sequencing (PMID 29802404)
- SLC12A7: single-cell sequencing (PMID 29802404)
- DPY19L2: single-cell sequencing (PMID 29802404)
- GPC5-AS1: single-cell sequencing (PMID 29802404)
- SLC9A4: single-cell sequencing (PMID 29802404)
- SLC67A1: single-cell sequencing (PMID 29802404)
- CEP43: reported as FGFR1OP; single-cell sequencing (PMID 29802404)
- CDHR4: single-cell sequencing (PMID 29802404)
- RABL2A: single-cell sequencing (PMID 29802404)
- C5AR1: single-cell sequencing (PMID 29802404)
- LRRC10B: single-cell sequencing (PMID 29802404)
- DNAH10 (dynein axonemal heavy chain 10): single-cell sequencing (PMID 29802404)
- ALMS1 (ALMS1 centrosome and basal body associated protein): single-cell sequencing (PMID 29802404)
- MAT1A: single-cell sequencing (PMID 29802404)
- RSPH4A: single-cell sequencing (PMID 29802404)
- TGM3: single-cell sequencing (PMID 29802404)
- CDS1: single-cell sequencing (PMID 29802404)
- KIF27: single-cell sequencing (PMID 29802404)
- CFAP46: single-cell sequencing (PMID 29802404)
- CCDC181: single-cell sequencing (PMID 29802404)
- TXNDC11: single-cell sequencing (PMID 29802404)
- CD164L2: single-cell sequencing (PMID 29802404)
- DTHD1: single-cell sequencing (PMID 29802404)
- KIF9: single-cell sequencing (PMID 29802404)
- DYDC2: single-cell sequencing (PMID 29802404)
- ARHGAP39: single-cell sequencing (PMID 29802404)
- SPATA18: single-cell sequencing (PMID 29802404)
- CCDC81: single-cell sequencing (PMID 29802404)
- KCNB1: single-cell sequencing (PMID 29802404)
- ARRDC1-AS1: single-cell sequencing (PMID 29802404)
- ANKRD18A: single-cell sequencing (PMID 29802404)
- LRRIQ1: single-cell sequencing (PMID 29802404)
- TRPC1: single-cell sequencing (PMID 29802404)
- STMND1: single-cell sequencing (PMID 29802404)
- CCDC13: single-cell sequencing (PMID 29802404)
- ANKMY1: single-cell sequencing (PMID 29802404)
- SPATS1: single-cell sequencing (PMID 29802404)
- BPIFB1: single-cell sequencing (PMID 29802404)
- LRRC46: single-cell sequencing (PMID 29802404)
- ZNF674 (zinc finger protein 674): single-cell sequencing (PMID 29802404)
- CFAP221 (cilia and flagella associated protein 221): single-cell sequencing (PMID 29802404)
- DNAH9: single-cell sequencing (PMID 29802404)
- RASA3: single-cell sequencing (PMID 29802404)
- DNAI1 (dynein axonemal intermediate chain 1): single-cell sequencing (PMID 29802404)
- TTLL9: single-cell sequencing (PMID 29802404)
- ANKUB1: single-cell sequencing (PMID 29802404)
- CD38: single-cell sequencing (PMID 29802404)
- PACRG: single-cell sequencing (PMID 29802404)
- AP3M2: single-cell sequencing (PMID 29802404)
- PLCG2: single-cell sequencing (PMID 29802404)
- DZIP1L: single-cell sequencing (PMID 29802404)
- CCDC74A: single-cell sequencing (PMID 29802404)
- GLIS3-AS1: single-cell sequencing (PMID 29802404)
- CFAP300: reported as C11orf70; single-cell sequencing (PMID 29802404)
- DNAH11: single-cell sequencing (PMID 29802404)
- ATXN2: single-cell sequencing (PMID 29802404)
- CAPS2 (calcyphosine 2): single-cell sequencing (PMID 29802404)
- OR7E37P: single-cell sequencing (PMID 29802404)
- SSBP4: single-cell sequencing (PMID 29802404)
- CCDC170: single-cell sequencing (PMID 29802404)
- CCN2: reported as CTGF; single-cell sequencing (PMID 29802404)
- CABCOCO1: reported as C10orf107; single-cell sequencing (PMID 29802404)
- ASIC1: single-cell sequencing (PMID 29802404)
- CFAP54: single-cell sequencing (PMID 29802404)
- ADGRE5: single-cell sequencing (PMID 29802404)
- TSPAN15: single-cell sequencing (PMID 29802404)
- SNHG14: single-cell sequencing (PMID 29802404)
- TCTN1: single-cell sequencing (PMID 29802404)
- IQUB (IQ motif and ubiquitin domain containing): single-cell sequencing (PMID 29802404)
- SGMS2 (sphingomyelin synthase 2): single-cell sequencing (PMID 29802404)
- ANKRD66: single-cell sequencing (PMID 29802404)
- ARMC2: single-cell sequencing (PMID 29802404)
- ALDH3B1 (aldehyde dehydrogenase 3 family member B1): single-cell sequencing (PMID 29802404)
- CFAP299: reported as C4orf22; single-cell sequencing (PMID 29802404)
- FRMPD2: single-cell sequencing (PMID 29802404)
- UBE3D: single-cell sequencing (PMID 29802404)
- STX7: single-cell sequencing (PMID 29802404)
- ABCB10: single-cell sequencing (PMID 29802404)
- C12orf76: single-cell sequencing (PMID 29802404)
- SNTN: single-cell sequencing (PMID 29802404)
- MIPEPP3: single-cell sequencing (PMID 29802404)
- DZIP3: single-cell sequencing (PMID 29802404)
- TMEM151B: single-cell sequencing (PMID 29802404)
- DNAI7: reported as CASC1; single-cell sequencing (PMID 29802404)
- ENPP4: single-cell sequencing (PMID 29802404)
- CHST11: single-cell sequencing (PMID 29802404)
- TIMM10B: single-cell sequencing (PMID 29802404)
- CFAP69: single-cell sequencing (PMID 29802404)
- ITGAL: single-cell sequencing (PMID 29802404)
- NXF3: single-cell sequencing (PMID 29802404)
- PPP1R42: single-cell sequencing (PMID 29802404)
- LRWD1: single-cell sequencing (PMID 29802404)
- ZMYND10: single-cell sequencing (PMID 29802404)
- LGR4: single-cell sequencing (PMID 29802404)
- CCDC157: single-cell sequencing (PMID 29802404)
- OTUD1: single-cell sequencing (PMID 29802404)
- DGCR6 (DiGeorge syndrome critical region gene 6): single-cell sequencing (PMID 29802404)
- ASTN2: single-cell sequencing (PMID 29802404)
- DRC2: single-cell sequencing (PMID 29802404)
- NBEA (neurobeachin): single-cell sequencing (PMID 29802404)
- ATP2C2: single-cell sequencing (PMID 29802404)
- STK33: single-cell sequencing (PMID 29802404)
- DNAH6: single-cell sequencing (PMID 29802404)
- VWA3A: single-cell sequencing (PMID 29802404)
- CFP: single-cell sequencing (PMID 29802404)
- WDR38: single-cell sequencing (PMID 29802404)
- ROPN1L: single-cell sequencing (PMID 29802404)
- CHST9: single-cell sequencing (PMID 29802404)
- CP: single-cell sequencing (PMID 29802404)
- DRC4: single-cell sequencing (PMID 29802404)
- CFAP90: single-cell sequencing (PMID 29802404)
- IFT88: single-cell sequencing (PMID 29802404)
- CCDC60 (coiled-coil domain containing 60): single-cell sequencing (PMID 29802404)
- LKAAEAR1: single-cell sequencing (PMID 29802404)
- TTLL7: single-cell sequencing (PMID 29802404)
- USP2: single-cell sequencing (PMID 29802404)
- CDHR3: single-cell sequencing (PMID 29802404)
- CCDC33: single-cell sequencing (PMID 29802404)
- BAIAP3: single-cell sequencing (PMID 29802404)
- RNASE4: single-cell sequencing (PMID 29802404)
- GALC: single-cell sequencing (PMID 29802404)
- ATAT1: single-cell sequencing (PMID 29802404)
- STOML3 (stomatin like 3): single-cell sequencing (PMID 29802404)
- MS4A8: single-cell sequencing (PMID 29802404)
- ZNF322: single-cell sequencing (PMID 29802404)
- ADAP1: single-cell sequencing (PMID 29802404)
- DLEC1: single-cell sequencing (PMID 29802404)
- SYT10: single-cell sequencing (PMID 29802404)
- ATP6V1C2: single-cell sequencing (PMID 29802404)
- AGBL5: single-cell sequencing (PMID 29802404)
- TFF3: single-cell sequencing (PMID 29802404)
- MLF1: single-cell sequencing (PMID 29802404)
- SYNE1: single-cell sequencing (PMID 29802404)
- LRRC74B: single-cell sequencing (PMID 29802404)
- RSPH9: single-cell sequencing (PMID 29802404)
- SAMD15: single-cell sequencing (PMID 29802404)
- CFAP95: reported as C9orf135; single-cell sequencing (PMID 29802404)
- MAR10: single-cell sequencing (PMID 29802404)
- ZNF440: single-cell sequencing (PMID 29802404)
- RHPN1: single-cell sequencing (PMID 29802404)
- DYNC2H1: single-cell sequencing (PMID 29802404)
- SLC7A2: single-cell sequencing (PMID 29802404)
- DRC1: single-cell sequencing (PMID 29802404)
- AK9: single-cell sequencing (PMID 29802404)
- SPAG17: single-cell sequencing (PMID 29802404)
- ALDH1A1: single-cell sequencing (PMID 29802404)
- CEBPA: single-cell sequencing (PMID 29802404)
- GCA: single-cell sequencing (PMID 29802404)
- SNORA7B: single-cell sequencing (PMID 29802404)
- TMEM234: single-cell sequencing (PMID 29802404)
- CFAP20DC: reported as C3orf67; single-cell sequencing (PMID 29802404)
- ECRG4: reported as C2orf40; single-cell sequencing (PMID 29802404)
- NWD1: single-cell sequencing (PMID 29802404)
- COL4A5: single-cell sequencing (PMID 29802404)
- DCDC2: single-cell sequencing (PMID 29802404)
- PRR29: single-cell sequencing (PMID 29802404)
- TMEM232: single-cell sequencing (PMID 29802404)
- FHAD1: single-cell sequencing (PMID 29802404)
- PLAAT2 (phospholipase A and acyltransferase 2): reported as HRASLS2; single-cell sequencing (PMID 29802404)
- CFAP53: single-cell sequencing (PMID 29802404)
- MLLT1: single-cell sequencing (PMID 29802404)
- PRICKLE2: single-cell sequencing (PMID 29802404)
- PZP: single-cell sequencing (PMID 29802404)
- LRIG1: single-cell sequencing (PMID 29802404)
- TTC23L: single-cell sequencing (PMID 29802404)
- CIMIP1: single-cell sequencing (PMID 29802404)
- OXTR (oxytocin receptor): single-cell sequencing (PMID 29802404)
- PLEKHS1: single-cell sequencing (PMID 29802404)
- SPAG8: single-cell sequencing (PMID 29802404)
- SNX29: single-cell sequencing (PMID 29802404)
- EP300-AS1: single-cell sequencing (PMID 29802404)
- CLXN: single-cell sequencing (PMID 29802404)
- DNAH1: single-cell sequencing (PMID 29802404)
- ST6GALNAC2: single-cell sequencing (PMID 29802404)
- MPDZ: single-cell sequencing (PMID 29802404)
- ZBED4 (zinc finger BED-type containing 4): single-cell sequencing (PMID 29802404)
- DCP1B: single-cell sequencing (PMID 29802404)
- TMEM67: single-cell sequencing (PMID 29802404)
- KCNMB2: single-cell sequencing (PMID 29802404)
- QTRT1: single-cell sequencing (PMID 29802404)
- RITA1: single-cell sequencing (PMID 29802404)
- IL20RA: single-cell sequencing (PMID 29802404)
- KATNB1: single-cell sequencing (PMID 29802404)
- SLC25A29: single-cell sequencing (PMID 29802404)
- SVOPL: single-cell sequencing (PMID 29802404)
- SPAG6: single-cell sequencing (PMID 29802404)
- KCNE1: single-cell sequencing (PMID 29802404)
- EFCAB10: single-cell sequencing (PMID 29802404)
- CCDC74B (coiled-coil domain containing 74B): single-cell sequencing (PMID 29802404)
- RNLS: single-cell sequencing (PMID 29802404)
- AKAP14: single-cell sequencing (PMID 29802404)
- SYBU: single-cell sequencing (PMID 29802404)
- ANKRD54: single-cell sequencing (PMID 29802404)
- CFAP47: single-cell sequencing (PMID 29802404)
- DTNA: single-cell sequencing (PMID 29802404)
- NEK5: single-cell sequencing (PMID 29802404)
- LRRC61: single-cell sequencing (PMID 29802404)
- PTPRT: single-cell sequencing (PMID 29802404)
- SMPD2: single-cell sequencing (PMID 29802404)
- SSUH2: single-cell sequencing (PMID 29802404)
- TMEM231: single-cell sequencing (PMID 29802404)
- MB: single-cell sequencing (PMID 29802404)
- FAM81B: single-cell sequencing (PMID 29802404)
- RIBC1: single-cell sequencing (PMID 29802404)
- C16orf46: single-cell sequencing (PMID 29802404)
- PWARSN: single-cell sequencing (PMID 29802404)
- RGS22: single-cell sequencing (PMID 29802404)
- BASP1: single-cell sequencing (PMID 29802404)
- KIF19: single-cell sequencing (PMID 29802404)
- GALNS: single-cell sequencing (PMID 29802404)
- PTRH1: single-cell sequencing (PMID 29802404)
- TNFRSF19 (TNF receptor superfamily member 19): single-cell sequencing (PMID 29802404)
- TRIM37: single-cell sequencing (PMID 29802404)
- SLC44A4: single-cell sequencing (PMID 29802404)
- LMLN: single-cell sequencing (PMID 29802404)
- DNAL1: single-cell sequencing (PMID 29802404)
- TOGARAM2: reported as FAM179A; single-cell sequencing (PMID 29802404)
- CSPP1: single-cell sequencing (PMID 29802404)
- FABP6: single-cell sequencing (PMID 29802404)
- CFAP61: single-cell sequencing (PMID 29802404)
- CFAP91: reported as MAATS1; single-cell sequencing (PMID 29802404)
- ZNF688: single-cell sequencing (PMID 29802404)
- EFHC2: single-cell sequencing (PMID 29802404)
- CIMAP1B: single-cell sequencing (PMID 29802404)
- TUBA4B: single-cell sequencing (PMID 29802404)
- EFHB: single-cell sequencing (PMID 29802404)
- LRRC71: single-cell sequencing (PMID 29802404)
- NOVA1: single-cell sequencing (PMID 29802404)
- CIMIP2C (ciliary microtubule inner protein 2C): reported as C2orf70; single-cell sequencing (PMID 29802404)
- C6orf118: single-cell sequencing (PMID 29802404)
- IFT81: single-cell sequencing (PMID 29802404)
- LINC01571: single-cell sequencing (PMID 29802404)
- PFN2: single-cell sequencing (PMID 29802404)
- RPGRIP1L: single-cell sequencing (PMID 29802404)
- KSR1: single-cell sequencing (PMID 29802404)
- WDR5B: single-cell sequencing (PMID 29802404)
- CCDC88C: single-cell sequencing (PMID 29802404)
- TMEM45B: single-cell sequencing (PMID 29802404)
- PNO1: single-cell sequencing (PMID 29802404)
- ERBB4: single-cell sequencing (PMID 29802404)
- CFAP44: single-cell sequencing (PMID 29802404)
- FGF14: single-cell sequencing (PMID 29802404)
- ARHGEF11: single-cell sequencing (PMID 29802404)
- CSMD1: single-cell sequencing (PMID 29802404)
- DCDC1: reported as DCDC5; single-cell sequencing (PMID 29802404)
- FBXO31: single-cell sequencing (PMID 29802404)
- GLB1L (galactosidase beta 1 like): single-cell sequencing (PMID 29802404)
- DNAH5: single-cell sequencing (PMID 29802404)
- ZMYND12: single-cell sequencing (PMID 29802404)
- IFT70A: single-cell sequencing (PMID 29802404)
- RABL2B: single-cell sequencing (PMID 29802404)
- PRICKLE2-AS3: single-cell sequencing (PMID 29802404)
- USP24: single-cell sequencing (PMID 29802404)
- POLQ: single-cell sequencing (PMID 29802404)
- ITGBL1: single-cell sequencing (PMID 29802404)
- C2orf81: single-cell sequencing (PMID 29802404)
- CES4A: single-cell sequencing (PMID 29802404)
- PRUNE2: single-cell sequencing (PMID 29802404)
- C8orf34: single-cell sequencing (PMID 29802404)
- SDF2L1: single-cell sequencing (PMID 29802404)
- DNAAF4: reported as DYX1C1; single-cell sequencing (PMID 29802404)
- MORN2: single-cell sequencing (PMID 29802404)
- IQCH: single-cell sequencing (PMID 29802404)
- ODAD1: reported as CCDC114; single-cell sequencing (PMID 29802404)
- SPA17: single-cell sequencing (PMID 29802404)
- CCDC148: single-cell sequencing (PMID 29802404)
- SLC22A16: single-cell sequencing (PMID 29802404)
- RSPH1: single-cell sequencing (PMID 29802404)
- DNAH7: single-cell sequencing (PMID 29802404)
- SYTL3: single-cell sequencing (PMID 29802404)
- CCDC24: single-cell sequencing (PMID 29802404)
- UBXN11: single-cell sequencing (PMID 29802404)
- CROCC: single-cell sequencing (PMID 29802404)
- SNX7: single-cell sequencing (PMID 29802404)
- FAM227A: single-cell sequencing (PMID 29802404)
- ARHGAP18: single-cell sequencing (PMID 29802404)
- RUVBL1: single-cell sequencing (PMID 29802404)
- APH1B: single-cell sequencing (PMID 29802404)
- RIIAD1: single-cell sequencing (PMID 29802404)
- TSNAXIP1: single-cell sequencing (PMID 29802404)
- TTC16: single-cell sequencing (PMID 29802404)
- SPATA6L: single-cell sequencing (PMID 29802404)
- AK8: single-cell sequencing (PMID 29802404)
- PTOV1-AS2: single-cell sequencing (PMID 29802404)
- IFT57: single-cell sequencing (PMID 29802404)
- C11orf16: single-cell sequencing (PMID 29802404)
- TMEM190: single-cell sequencing (PMID 29802404)
- KLHL32 (kelch like family member 32): single-cell sequencing (PMID 29802404)
- MAPRE3: single-cell sequencing (PMID 29802404)
- MAPK15: single-cell sequencing (PMID 29802404)
- WFDC3: single-cell sequencing (PMID 29802404)
- ALDH16A1: single-cell sequencing (PMID 29802404)
- TRMT9B: reported as KIAA1456; single-cell sequencing (PMID 29802404)
- METTL27: reported as WBSCR27; single-cell sequencing (PMID 29802404)
- MLPH (melanophilin): single-cell sequencing (PMID 29802404)
- CIBAR2: reported as FAM92B; single-cell sequencing (PMID 29802404)
- APCDD1: single-cell sequencing (PMID 29802404)
- ZNF273: single-cell sequencing (PMID 29802404)
- GOLGA2P5 (GOLGA2 pseudogene 5): single-cell sequencing (PMID 29802404)
- CCDC39: single-cell sequencing (PMID 29802404)
- C1orf87 (chromosome 1 open reading frame 87): single-cell sequencing (PMID 29802404)
- CST6: single-cell sequencing (PMID 29802404)
